# cardiomyopathy, familial restrictive, 3

Organism: Homo sapiens
Source: GenCC gene-disease validity submissions

Genes (1):
- TNNT2 (troponin T2, cardiac type): strong (autosomal dominant, Labcorp Genetics (formerly Invitae)) PMID:281494 PMID:18467357

Identifier: MONDO:0012900
